microRNA set: detection of cold stimulus involved in thermoception (GO:0120169)
Species: Mus musculus
Database: miEAA, GO Annotations indirect mature

microRNAs (2):
mmu-miR-425-5p, mmu-let-7b-5p
